GO term: immune receptor activity
Species: Macaca mulatta
Database: Gene Ontology annotations
Description: Receiving a signal and transmitting it in a cell to initiate an immune response.
Identifier: GO:0140375
Parent terms: is a signaling receptor activity
Child terms with annotated genes: complement receptor activity (11); cytokine receptor activity (101); immunoglobulin receptor activity (8); MHC class I receptor activity (16); MHC class Ib receptor activity (9); MHC class II receptor activity (3)
Aspect: molecular function
Evidence codes: IBA biological aspect of ancestor; IEA electronic annotation

Genes annotated directly (1):
- NCR3 (natural cytotoxicity triggering receptor 3): enables, IEA

Genes annotated directly: enables, IBA (8):
- GP6 (glycoprotein VI platelet)
- NCR1 (natural cytotoxicity triggering receptor 1)
- LOC696069 (leukocyte-associated immunoglobulin-like receptor 1)
- KIR3DL0 (killer immunoglobulin-like receptor KIR3DL0)
- LOC695533 (leukocyte-associated immunoglobulin-like receptor 1)
- KIR3DL2 (killer cell immunoglobulin-like receptor, three domains, long cytoplasmic tail, 2)
- FCAR (Fc alpha receptor)
- A0A5F7ZC84

Further genes annotated to more specific terms (146):
A0A1D5RJZ6 A0A5F7ZC60 A0A5F8AIA5 ACKR1 ACKR2 ACKR3 ACKR4 ANKRD24 C3AR1 C5AR1 C5AR2 CCR1 CCR10 CCR2 CCR3 CCR4 CCR5 CCR6 CCR7 CCR8 CCR9 CCRL2 CD160 CD3D CD3E
CD3G CD4 CD44 CD74 CDC20 CMKLR1 CNTFR CR1 CR2 CRLF1 CSF2RB CSF3R CTSH CX3CR1 CXCR1 CXCR2 CXCR3 CXCR4 CXCR5 CXCR6 EPOR F3 F6S178 FCER1A FCER1G
FCER2 FCGR1A FCGR2A FCGR3 FCMR FPR1 FPR2 FPR3 FZD4 GALT GFRA1 GFRA2 GFRA3 GFRA4 GFRAL GHR GPR25 GPR33 GPR35 GPR75 IFNAR1 IFNAR2 IFNGR1 IFNGR2 IFNLR1
IL10RA IL11RA IL12B IL12RB1 IL12RB2 IL13RA1 IL13RA2 IL15RA IL17RA IL17RB IL17RC IL17RD IL17RE IL17REL IL18R1 IL18RAP IL1R1 IL1R2 IL1RAP IL1RAPL2 IL20RA IL20RB IL21R IL22RA1 IL22RA2
IL23R IL27RA IL2RA IL2RB IL2RG IL31RA IL33R IL36R IL3RA IL4R IL5RA IL6R IL6ST IL7R IL9R KIR2DL4 KIR3DL12 KIR3DL21 KLRC1 KLRC2 KLRD1 KLRK1 LEPR LIFR LILRA1
LILRA2 LILRA3 LILRA5 LILRAB LILRB1 LILRB3 LOC100424418 LOC100429193 LOC106995742 LOC692338 LOC695256 MAS1 MFSD6 MPL MRGPRX1 MRGPRX2 OSMR PIGR PRLR SDK2 XCR1
